LRRTM1 (Homo sapiens): relations recorded in curated interaction databases

LRRTM1 interacts with AMIGO1 (IntAct/BioGRID) [PMID 28514442]; AREL1 (IntAct/BioGRID) [PMID 28514442, 33961781]; ATP13A1 (IntAct/BioGRID) [PMID 28514442, 33961781]; ATP2A3 (IntAct/BioGRID) [PMID 28514442, 33961781]; C1orf43 (IntAct/BioGRID) [PMID 28514442, 33961781]; CDKAL1 (BioGRID) [PMID 33961781]; CISD2 (IntAct/BioGRID) [PMID 28514442, 33961781]; CLSTN1 (IntAct/BioGRID) [PMID 28514442]; CNPY3 (IntAct/BioGRID) [PMID 28514442, 33961781]; FRAS1 (IntAct/BioGRID) [PMID 28514442, 33961781]; KIAA0319L (IntAct/BioGRID) [PMID 28514442, 33961781]; LRFN3 (IntAct/BioGRID) [PMID 28514442, 33961781]; LRP11 (IntAct/BioGRID) [PMID 28514442, 33961781]; MTARC1 (IntAct/BioGRID) [PMID 28514442, 33961781]; NDC1 (IntAct/BioGRID) [PMID 28514442, 33961781]; NOCT (IntAct/BioGRID) [PMID 28514442, 33961781]; NSUN3 (IntAct/BioGRID) [PMID 28514442, 33961781]; NUS1 (IntAct/BioGRID) [PMID 28514442]; OSBP (IntAct/BioGRID) [PMID 28514442, 33961781]; PCNX3 (IntAct/BioGRID) [PMID 28514442, 33961781]; PDE3B (IntAct/BioGRID) [PMID 28514442, 33961781]; PDZD8 (IntAct/BioGRID) [PMID 28514442, 33961781]; PFKFB3 (BioGRID) [PMID 33961781]; PIGA (IntAct/BioGRID) [PMID 28514442, 33961781]; PNPLA6 (IntAct/BioGRID) [PMID 28514442, 33961781].
LRRTM1 interacts with RAB12 (IntAct/BioGRID) [PMID 28514442, 33961781]; RETSAT (IntAct/BioGRID) [PMID 28514442, 33961781]; SMPD2 (IntAct/BioGRID) [PMID 28514442, 33961781]; SPTLC2 (IntAct/BioGRID) [PMID 28514442, 33961781]; STIM1 (IntAct/BioGRID) [PMID 28514442, 33961781]; SUN1 (IntAct/BioGRID) [PMID 28514442, 33961781]; TAFAZZIN (BioGRID) [PMID 33961781]; TMEM131 (IntAct/BioGRID) [PMID 28514442, 33961781]; TMEM223 (IntAct/BioGRID) [PMID 28514442]; TMEM39A (IntAct/BioGRID) [PMID 28514442, 33961781]; TSPAN6 (IntAct/BioGRID) [PMID 28514442, 33961781]; TTC17 (IntAct/BioGRID) [PMID 28514442]; TUBB8 (IntAct/BioGRID) [PMID 28514442, 33961781]; TYW1 (IntAct/BioGRID) [PMID 28514442, 33961781]; UBE4A (IntAct/BioGRID) [PMID 28514442, 33961781]; UPK3BL1 (IntAct/BioGRID) [PMID 28514442, 33961781]; USP33 (BioGRID) [PMID 33961781].